Organism: Homo sapiens
Source: Enrichr library Virus-Host PPI P-HIPSTer 2020
Set type: human proteins that interact, or are predicted to interact, with a virus or viral protein
Resource: http://phipster.org/

Genes (36):
YWHAG, ATAD3A, RB1, YME1L1, SPG7, SRC, UBD, PSMC4, SFN, RBL1, STAT3, PSMC2, PSMC1, PAICS, FIGNL1, ARRB2, YWHAZ, TERF1, GRB2, KATNAL1, TAP2, YWHAH, VCP, FN1, PSMC3,
YWHAE, TK1, RAD23B, ATM, KATNAL2, YWHAB, TERF2, STAT1, UBC, BRCA1, YWHAQ

Gene list: Human rhinovirus A9 2C
